GO0045582 positive regulation of t cell differentiation
Homo sapiens, miEAA, miRWalk GO mature

microRNAs (11):
hsa-miR-1-3p, hsa-miR-124-3p, hsa-miR-132-3p, hsa-miR-192-5p, hsa-miR-215-5p, hsa-miR-330-5p, hsa-miR-335-5p, hsa-miR-34a-5p, hsa-miR-34b-3p, hsa-miR-34c-5p, hsa-miR-92a-3p
